Organism: Caenorhabditis elegans
Source: Alliance of Genome Resources disease annotations
Evidence codes: IEA electronic annotation

Associated genes (7):
- adr-2 (Double-stranded RNA-specific adenosine deaminase adr-2): implicated via orthology, IEA based on ADAR (Hsa)
- egl-15 (Myoblast growth factor receptor egl-15;receptor protein-tyrosine kinase): implicated via orthology, IEA based on FGFR3 (Hsa)
- gst-10 (Glutathione S-transferase P 10;glutathione transferase): implicated via orthology, IEA based on GSTM1 (Hsa)
- gst-23 (Glutathione S-transferase): implicated via orthology, IEA based on GSTM1 (Hsa)
- let-23 (Receptor tyrosine-protein kinase let-23;receptor protein-tyrosine kinase): marker via orthology, IEA based on EGFR (Hsa)
- mthf-1 (putative methylenetetrahydrofolate reductase (NADPH)): implicated via orthology, IEA based on MTHFR (Hsa)
- R02F2.1 (Cyclin-like domain-containing protein): marker via orthology, IEA based on CCNG1 (Hsa)

Further genes annotated to more specific terms (4):
ptp-2, haf-7, clec-224, haf-8

Disease: Human papillomavirus infectious disease
A viral infectious disease that has material basis in human papillomaviruses, which establish productive infections only in the stratified epithelium of the skin or mucous membranes. These viruses cause warts and sometimes tumors. They are transmitted by sexual contact.
Identifier: DOID:11166
Synonyms: HPV; Papillomavirus Infection; papillomavirus infections; papillomavirus infectious disease
Parent terms: is a DNA Virus Infections; is a Uterine Cervical Neoplasms; is a Tumor Virus Infections
Child terms with annotated genes: recurrent respiratory papillomatosis (2); skin papilloma (2)
